Organism: Rattus norvegicus
Source: Gene Ontology annotations
Aspect: biological process
Evidence codes: IDA direct assay; ISO sequence orthology; ISS sequence or structural similarity

Genes annotated directly (6):
- Apoe (apolipoprotein E): acts upstream of or within positive effect, ISO
- Htr1a (5-hydroxytryptamine receptor 1A): involved in, IDA PMID:18442977
- Nlgn1 (neuroligin 1): involved in, IDA PMID:19450252; ISO
- Nrxn1 (neurexin 1): involved in, ISO
- Reln (reelin): involved in, ISO
- Shank3 (SH3 and multiple ankyrin repeat domains 3): involved in, ISS; ISO

GO term: NMDA glutamate receptor clustering
The receptor clustering process in which N-methyl-D-aspartate (NMDA) receptors are localized to distinct domains in the cell membrane.
Identifier: GO:0097114
Synonyms: N-methyl-D-aspartate receptor clustering; NMDA receptor clustering
Parent terms: is a neurotransmitter-gated ion channel clustering; part of postsynaptic membrane organization
